Organism: Mus musculus
Source: MSigDB 2026.2.Mm, GO biological process

Members (16):
Cd36, Cd74, Cuedc2, Irak3, Laptm5, Plcg2, Rtn4, Sema7a, Sirt1, Spon2, Tgfb1, Tgfb2, Tgfb3, Tlr2, Tlr4, Wnt5a

Gene list: GOBP_MACROPHAGE_CYTOKINE_PRODUCTION
macrophage cytokine production
Exact source: GO:0010934
